Phenotype: larval testis
Species: Drosophila melanogaster
Database: FlyBase phenotype annotations (phenotypic class, or the anatomical structure affected)
Description: Immature testis of the larva. It contains germ-line cells of only pre-meiotic and meiotic stages until the primary spermatocyte stage (Gartner et al., 2014), as well as immature precursors of the adult testis epithelium (Mahadevaraju et al, 2021).
Identifier: FBbt:00058110
Parent terms: is a gonad; is a male-specific anatomical entity; part of larva
Child terms with annotated genes: male larval germline cyst (1)

Genes whose perturbation gives this phenotype (1):
- Caf1-55 (Chromatin assembly factor 1, p55 subunit): Caf1-55<p55-1> PMID:37843278
